Organism: Danio rerio
Source: ZFIN single-gene phenotypes, by affected structure or process
Aspect: zebrafish anatomy
Further genes annotated only to more specific terms: 813

Genes whose perturbation gives this phenotype (142):
- unm_t30838: (size) unm_t30838<t30838> (TU) ZDB-PUB-060606-1
- polr1c (RNA polymerase I and III subunit C): (necrotic) polr1c<hi1124Tg/hi1124Tg> ZDB-PUB-160725-1; (apoptotic process increased occurrence) polr1c<hi1124Tg/hi1124Tg> ZDB-PUB-160725-1
- b3galt6 (beta-1,3-galactosyltransferase 6): (morphology) b3galt6<cmg20/cmg20> ZDB-PUB-201229-37
- abcc6a (ATP binding cassette subfamily C member 6a): (bone mineralization increased occurrence) abcc6a<hu4958/hu4958> ZDB-PUB-150312-4
- ccn2a (cellular communication network factor 2a): (dysplastic) AB + MO4-ccn2a ZDB-PUB-241018-11; (biomineral tissue development decreased process quality) AB + MO4-ccn2a ZDB-PUB-241018-11
- unm_t30779: (shape) unm_t30779<t30779> (TU) ZDB-PUB-060606-1
- rps19 (ribosomal protein S19): (edematous) AB + MO1-rps19 ZDB-PUB-120705-9
- sp7 (Sp7 transcription factor): (domed) sp7<hu2790/hu2790> ZDB-PUB-160320-10; (fibrous joint increased amount) sp7<hu2790/hu2790> ZDB-PUB-160320-10; (bone mineralization decreased process quality) sp7<hu2790/hu2790> ZDB-PUB-160320-10; 2 more
- frzb (frizzled related protein): (decreased size) WT + MO3-frzb ZDB-PUB-130710-93
- unm_t30630: (shape) unm_t30630<t30630> (TU) ZDB-PUB-060606-1
- tshr (thyroid stimulating hormone receptor): (deformed) tshr<wpr23e1/wpr23e1> ZDB-PUB-140830-7
- u2af1 (U2 small nuclear RNA auxiliary factor 1): (hypoplastic) u2af1<hi199Tg/hi199Tg> ZDB-PUB-110110-36; (malformed) u2af1<hi199Tg/hi199Tg> ZDB-PUB-110110-36
- tuba8l3 (tubulin, alpha 8 like 3): (malformed) tuba8l3<j115e1/j115e1> ZDB-PUB-100811-9
- dzip1 (DAZ interacting zinc finger protein 1): (hemorrhagic) dzip1<fo10a/fo10a> ZDB-PUB-141206-7
- sars1 (seryl-tRNA synthetase 1): (edematous) pku6Tg + MO1-sars1 ZDB-PUB-180820-10; (edematous) pku6Tg + MO4-sars1 ZDB-PUB-180820-10
- mir126a (microRNA 126a): (hemorrhagic) y1Tg + MO1-mir126a ZDB-PUB-101222-14
- atp6v1h (ATPase H+ transporting V1 subunit H): (increased amount) atp6v1h<la439/la439> ZDB-PUB-170206-6
- col1a1a (collagen, type I, alpha 1a): (anterior-most region decreased size) col1a1a<dmh13/+> ZDB-PUB-180808-7; (anterior-most region decreased size) col1a1a<sa1748/+> ZDB-PUB-180808-7; (anterior-most region decreased size) col1a1a<dmh14/+> ZDB-PUB-180808-7
- msmo1 (methylsterol monooxygenase 1): (ossification increased process quality) msmo1<nu81/+>; msmo1<nu7/+> ZDB-PUB-200521-6; (malformed) msmo1<nu81/+>; msmo1<nu7/+> ZDB-PUB-200521-6; (ossification increased process quality) msmo1<nu7/nu7> ZDB-PUB-200521-6; 1 more
- pdcd6ip (programmed cell death 6 interacting protein): (domed) TU + MO2-pdcd6ip ZDB-PUB-181220-7; (domed) TU + MO1-pdcd6ip ZDB-PUB-181220-7
- rabl3 (RAB, member of RAS oncogene family-like 3): (morphology) rabl3<zf3183/zf3183> ZDB-PUB-190814-13
- plcb3 (phospholipase C, beta 3 (phosphatidylinositol-specific)): (has extra parts of type cranial cartilage) plcb3<th210/th210> ZDB-PUB-970210-30
- unm_t30747: (spatial pattern) unm_t30747<t30747> (TU) ZDB-PUB-060606-1
- runx3 (RUNX family transcription factor 3): (decreased size) WT + MO1-runx3 ZDB-PUB-061020-9
- unm_t30440: (shape) unm_t30440<t30440> (TU) ZDB-PUB-060606-1
- fmr1 (fragile X messenger ribonucleoprotein 1): (decreased width) fmr1<sib7/sib7> (AB) ZDB-PUB-200213-5
- ipmkb (inositol polyphosphate multikinase b): (hypoplastic) WT + MO1-ipmkb ZDB-PUB-101101-11
- btm: (morphology) btm<t3404/t3404> ZDB-PUB-180421-2; (3-D shape) btm<t3404/t3404> ZDB-PUB-180421-2
- unm_t30355: (spatial pattern) unm_t30355<t30355> (TU) ZDB-PUB-060606-1
- unm_t30459: (decreased thickness) unm_t30459<t30459> (TU) ZDB-PUB-060606-1
- appa (amyloid beta precursor protein a): (edematous) AB + MO2-appa ZDB-PUB-121220-23
- chd7 (chromodomain helicase DNA binding protein 7): (decreased angle to trunk) chd7<iaf17/iaf17> ZDB-PUB-240314-5; (glial cell absent) TU + MO8-chd7 ZDB-PUB-160716-5; (morphology) chd7<ncu101/+> (TL) ZDB-PUB-230131-32; 7 more
- prnpb (prion protein b): (edematous) AB + MO1-prnpb ZDB-PUB-121220-23
- sumf1 (sulfatase modifying factor 1): (ossification decreased process quality) sumf1<la015919Tg/la015919Tg> (TL) ZDB-PUB-220622-49
- plod2 (procollagen-lysine, 2-oxoglutarate 5-dioxygenase 2): (malformed) plod2<sa1768/sa1768> ZDB-PUB-160820-2
- nolc1 (nucleolar and coiled-body phosphoprotein 1): (decreased length) WT + MO3-nolc1 ZDB-PUB-190309-6
- lemd3 (LEM domain containing 3): (edematous) pku6Tg + MO2-lemd3 ZDB-PUB-180820-10; (edematous) pku6Tg + MO1-lemd3 ZDB-PUB-180820-10
- unm_t31098: (shape) unm_t31098<t31098> (TU) ZDB-PUB-060606-1
- mecom (MDS1 and EVI1 complex locus): (decreased distribution) mecom<co1005/co1005> ZDB-PUB-200212-13
- cep192 (centrosomal protein 192): (quality) cep192<sa875/sa875> (TL) ZDB-PUB-120207-1
- gba1 (glucosylceramidase beta 1): (bone mineralization decreased occurrence) WT + MO2-gba1 ZDB-PUB-141019-3
- nin (ninein (GSK3B interacting protein)): (deformed) WT + MO1-nin ZDB-PUB-120831-3; (decreased size) WT + MO1-nin ZDB-PUB-120831-3
- unm_t30778: (shape) unm_t30778<t30778> (TU) ZDB-PUB-060606-1
- cfdp1 (chromatin remodeling protein CFDP1): (deformed) WT + MO2-cfdp1 ZDB-PUB-230812-44
- unm_t31536: (shape) unm_t31536<t31536> (TU) ZDB-PUB-060606-1
- wnt5b (wingless-type MMTV integration site family, member 5b): (shape) wnt5b<ta98/ta98> ZDB-PUB-970210-12
- col1a1b (collagen, type I, alpha 1b): (anterior-most region decreased size) col1a1b<sa12931/sa12931> ZDB-PUB-180808-7; (anterior-most region decreased size) col1a1b<dmh29/+> ZDB-PUB-180808-7
- cdipt (CDP-diacylglycerol--inositol 3-phosphatidyltransferase (phosphatidylinositol synthase)): (increased width) cdipt<nt9/nt9> ZDB-PUB-050318-11; (shortened) cdipt<nt9/nt9> ZDB-PUB-050318-11
- wnt9b (wingless-type MMTV integration site family, member 9B): (decreased length) AB + MO2-wnt9b ZDB-PUB-151112-9; (anterior region decreased length) AB + MO2-wnt9b ZDB-PUB-151112-9
- psmb1 (proteasome 20S subunit beta 1): (tendon development process quality) psmb1<hi2939Tg/hi2939Tg> ZDB-PUB-240823-2
- unm_t31264: (decreased length) unm_t31264<t31264> (TU) ZDB-PUB-060606-1
- enpp1 (ectonucleotide pyrophosphatase/phosphodiesterase 1): (osteoclast mislocalised) enpp1<hu4581/hu4581> ZDB-PUB-140608-4; (calcified) enpp1<hu4581/hu4581> ZDB-PUB-140608-4; (calcified) enpp1<hu4581/hu4581>; hu5910Tg ZDB-PUB-140608-4
- lrp13b (low-density lipoprotein receptor related-protein 13 b): (morphology) lrp13b<au29/au29> (AB) ZDB-PUB-191120-10
- pdgfra (platelet-derived growth factor receptor, alpha polypeptide): (hemorrhagic) pdgfra<b1059/b1059> (AB) ZDB-PUB-080227-18
- polr1d (RNA polymerase I and III subunit D): (necrotic) polr1d<hi2393Tg/hi2393Tg> ZDB-PUB-160725-1; (apoptotic process increased occurrence) polr1d<hi2393Tg/hi2393Tg> ZDB-PUB-160725-1
- unm_t30625: (shape) unm_t30625<t30625> (TU) ZDB-PUB-060606-1
- slc40a1 (solute carrier family 40 member 1): (bone mineralization decreased occurrence) slc40a1<tp85c/tp85c> ZDB-PUB-160519-28
- nkx3-2 (NK3 homeobox 2): (increased width) nkx3-2<ua5011/ua5011> (AB) ZDB-PUB-200613-5; (decreased length) nkx3-2<ua5011/ua5011> (AB) ZDB-PUB-200613-5; (morphology) nkx3-2<uu2803/uu2803>; ba2Tg (AB) ZDB-PUB-210820-6; 2 more
- runx2b (RUNX family transcription factor 2b): (decreased size) WT + MO5-runx2b ZDB-PUB-061020-9
- gpatch3 (G-patch domain containing 3): (morphology) TU + MO1-gpatch3 ZDB-PUB-170412-5
- unm_t30751: (spatial pattern) unm_t30751<t30751> (TU) ZDB-PUB-060606-1
- hel: (dysplastic) hel<tg287/tg287> ZDB-PUB-140224-11
- edar (ectodysplasin A receptor): (shape) edar<t0621/t0621> (TL) ZDB-PUB-081008-12; (shape) edar<dt1248/dt1248> (TL) ZDB-PUB-081008-12; (shape) edar<te370f/te370f> (TU) ZDB-PUB-081008-12
- ahrra (aryl hydrocarbon receptor repressor a): (malformed) TL + MO2-ahrra ZDB-PUB-090616-20; (malformed) TL + MO1-ahrra ZDB-PUB-090616-20
- rps14 (ribosomal protein S14): (edematous) AB + MO1-rps14 ZDB-PUB-120705-9
- unm_t30733: (spatial pattern) unm_t30733<t30733> (TU) ZDB-PUB-060606-1
- ponzr1 (plac8 onzin related protein 1): (morphology) WT + MO2-ponzr1 ZDB-PUB-070122-38
- fgfr3 (fibroblast growth factor receptor 3): (closure incomplete) fgfr3<zf3389/zf3389> (AB) ZDB-PUB-200710-20; (closure incomplete) fgfr3<zf3388/zf3388> (AB) ZDB-PUB-200710-20
- ttpa (tocopherol (alpha) transfer protein): (malformed) WT + MO1-ttpa ZDB-PUB-121030-15
- pdcd11 (programmed cell death 11): (malformed) pdcd11<zf3478/zf3478> ZDB-PUB-200728-20
- adsl (adenylosuccinate lyase): (aplastic/hypoplastic) AB/EKW + MO1-adsl ZDB-PUB-220209-9
- wdr11 (WD repeat domain 11): (decreased size) AB/TL + MO1-wdr11 ZDB-PUB-171222-2; (decreased size) AB/TL + MO2-wdr11 ZDB-PUB-171222-2; (decreased amount) AB/TL + MO1-wdr11 ZDB-PUB-171222-2
- unm_t30541: (spatial pattern) unm_t30541<t30541> (TU) ZDB-PUB-060606-1
- unm_t30628: (spatial pattern) unm_t30628<t30628> (TU) ZDB-PUB-060606-1
- rnf2 (ring finger protein 2): (morphology) rnf2<ibl31/ibl31> (TL) ZDB-PUB-190315-4
- unm_t30737: (shape) unm_t30737<t30737> (TU) ZDB-PUB-060606-1
- ncoa3 (nuclear receptor coactivator 3): (bone mineralization increased occurrence) ncoa3<bsl456/bsl456>; hu5910Tg; um14Tg ZDB-PUB-201217-13
- unm_t31166: (shape) unm_t31166<t31166> (TU) ZDB-PUB-060606-1
- unm_t31168: (shape) unm_t31168<t31168> (TU) ZDB-PUB-060606-1
- unm_t30460: (size) unm_t30460<t30460> (TU) ZDB-PUB-060606-1
- unm_t31268: (circular) unm_t31268<t31268> (TU) ZDB-PUB-060606-1
- lpar1 (lysophosphatidic acid receptor 1): (malformed) zf678Tg + MO1-lpar1 ZDB-PUB-160324-4; (malformed) lpar1<vu374/vu374> ZDB-PUB-160324-4; (malformed) AB + MO1-lpar1 ZDB-PUB-160324-4
- unm_t31143: (shape) unm_t31143<t31143> (TU) ZDB-PUB-060606-1
- sec23a (Sec23 homolog A, coat complex II component): (quality) sec23a<m299/m299> (AB) ZDB-PUB-060503-2
- mef2ca (myocyte enhancer factor 2ca): (osteoblast mislocalised) mef2ca<b1086/b1086>; b1212Tg ZDB-PUB-140108-17; (has extra parts of type cranial cartilage) mef2ca<tn213/tn213> ZDB-PUB-970210-30; (bone tissue mislocalised) mef2ca<b1086/b1086> (AB) ZDB-PUB-140108-17
- unm_t30538: (decreased size) unm_t30538<t30538> (TU) ZDB-PUB-060606-1
- unm_t31255: (circular) unm_t31255<t31255> (TU) ZDB-PUB-060606-1
- unm_t30864: (size) unm_t30864<t30864> (TU) ZDB-PUB-060606-1
- lnc.veal2: (blood increased amount) lnc.veal2<gib005/+>; sd2Tg/sd2Tg; y1Tg/y1Tg ZDB-PUB-210629-39
- unm_t31023: (circular) unm_t31023<t31023> (TU) ZDB-PUB-060606-1
- unm_t31146: (shape) unm_t31146<t31146> (TU) ZDB-PUB-060606-1
- eda (ectodysplasin A): (shape) eda<dt1261/dt1261> (TL) ZDB-PUB-081008-12
- hspa8 (heat shock protein 8): (morphology) WT + MO1-hspa8 ZDB-PUB-070122-38
- unm_t30461: (asymmetrical) unm_t30461<t30461> (TU) ZDB-PUB-060606-1
- fer (fer tyrosine kinase): (malformed) ba2Tg + MO2-fer ZDB-PUB-140904-3; (malformed) WT + MO2-fer ZDB-PUB-140904-3; (malformed) WT + MO1-fer + MO4-tp53 ZDB-PUB-140904-3; 3 more
- pth1a (parathyroid hormone 1a): (lacks parts or has fewer parts of type ceratobranchial cartilage) WT + MO2-pth1a ZDB-PUB-150415-2
- unm_t30632: (size) unm_t30632<t30632> (TU) ZDB-PUB-060606-1
- bmp1a (bone morphogenetic protein 1a): (malformed) bmp1a<tm317a/tm317a> ZDB-PUB-120410-3; (anterior-most region decreased size) bmp1a<sa2416/sa2416> ZDB-PUB-180808-7; (malformed) bmp1a<t31169/t31169> (TU) ZDB-PUB-120105-50
- fzd7a (frizzled class receptor 7a): (decreased size) WT + MO2-fzd7a ZDB-PUB-130710-93
- unm_t30745: (spatial pattern) unm_t30745<t30745> (TU) ZDB-PUB-060606-1
- wrn (WRN RecQ like helicase): (bone element decreased amount) wrn<sa34829/sa34829> ZDB-PUB-220920-33; (bone tissue decreased amount) wrn<sa34829/sa34829> ZDB-PUB-220920-33
- unm_t30726: (shape) unm_t30726<t30726> (TU) ZDB-PUB-060606-1
- lrp5 (low density lipoprotein receptor-related protein 5): (malformed) y1Tg + MO3-lrp5 + MO4-lrp5 ZDB-PUB-150630-2; (lacks parts or has fewer parts of type ceratobranchial cartilage) WT + MO3-lrp5 + MO4-lrp5 ZDB-PUB-150630-2; (malformed) WT + MO3-lrp5 + MO4-lrp5 ZDB-PUB-150630-2; 2 more
- unm_t31258: (shape) unm_t31258<t31258> (TU) ZDB-PUB-060606-1
- unm_t31254: (shape) unm_t31254<t31254> (TU) ZDB-PUB-060606-1
- unm_t30724: (spatial pattern) unm_t30724<t30724> (TU) ZDB-PUB-060606-1
- vangl2 (VANGL planar cell polarity protein 2): (cartilage element shortened) vangl2<m209/m209> ZDB-PUB-131121-26
- unm_mh18: (horizontal plane morphology) unm_mh18<dmh18/dmh18> ZDB-PUB-170825-12
- pitpnm3 (PITPNM family member 3): (edematous) pku6Tg + MO2-pitpnm3 ZDB-PUB-180820-10; (edematous) pku6Tg + MO1-pitpnm3 ZDB-PUB-180820-10
- rspo3 (R-spondin 3): (osteoclast active) rspo3<zf3495/zf3495> ZDB-PUB-210314-3
- ada2b (adenosine deaminase 2b): (hemorrhagic) sd2Tg; y1Tg + MO1-ada2b ZDB-PUB-140626-11
- unm_t30735: (spatial pattern) unm_t30735<t30735> (TU) ZDB-PUB-060606-1
- ift172 (intraflagellar transport 172): (morphology) AB + MO5-ift172 ZDB-PUB-140830-11
- appb (amyloid beta precursor protein b): (edematous) AB + MO4-appb ZDB-PUB-121220-23
- enpp2 (ectonucleotide pyrophosphatase/phosphodiesterase 2): (malformed) AB + MO2-enpp2 ZDB-PUB-160324-4; (malformed) AB + MO1-enpp2 ZDB-PUB-160324-4; (malformed) zf678Tg + MO1-enpp2 ZDB-PUB-160324-4; 1 more
- xylt1 (xylosyltransferase I): (extracellular matrix decreased volume) xylt1<b1189/b1189> (AB) ZDB-PUB-110914-16; (decreased size) xylt1<b1189/b1189> (AB) ZDB-PUB-110914-16; (perichondral bone hyperplastic) xylt1<b1189/b1189> (AB) ZDB-PUB-110914-16; 3 more
- trrap (transformation/transcription domain-associated protein): (ossification decreased process quality) trrap<uy45/uy45> ZDB-PUB-211224-4
- pls3 (plastin 3 (T isoform)): (malformed) zf195Tg + MO2-pls3 ZDB-PUB-131107-1
- prdm16 (PR domain containing 16): (decreased distribution) prdm16<co1006/co1006> ZDB-PUB-200212-13
- unm_t30837: (spatial pattern) unm_t30837<t30837> (TU) ZDB-PUB-060606-1
- tshba (thyroid stimulating hormone subunit beta a): (ossification decreased process quality) tshba<ihb570/ihb570> (AB) ZDB-PUB-210828-23
- unm_t30741: (malformed) unm_t30741<t30741> (TU) ZDB-PUB-060606-1
- duox (dual oxidase): (decreased height) duox<sa13017/sa13017> ZDB-PUB-190201-2; (decreased height) duox<sa13017/+>; duox<sa9892/+> ZDB-PUB-190201-2; (decreased height) duox<sa9892/sa9892> ZDB-PUB-190201-2
- mir126b (microRNA 126b): (hemorrhagic) y1Tg + MO1-mir126b ZDB-PUB-101222-14
- runx2a (RUNX family transcription factor 2a): (shape) WT + MO1-runx2a ZDB-PUB-061020-9
- bum: (structure) bum<tg413/tg413> ZDB-PUB-100202-20; (decreased size) bum<tg413/tg413> ZDB-PUB-100202-20
- cpamd8 (C3 and PZP like alpha-2-macroglobulin domain containing 8): (edematous) WT + CRISPR4-cpamd8 + CRISPR5-cpamd8 ZDB-PUB-200422-75; (edematous) WT + CRISPR2-cpamd8 + CRISPR3-cpamd8 ZDB-PUB-200422-75
- unm_t30755: (shape) unm_t30755<t30755> (TU) ZDB-PUB-060606-1
- pheta2 (PH domain containing endocytic trafficking adaptor 2): (decreased length) pheta2<vt3/vt3> ZDB-PUB-200403-16
- rnf170 (ring finger protein 170): (decreased width) WT + MO4-rnf170 ZDB-PUB-191023-7; (decreased width) WT + MO3-rnf170 ZDB-PUB-191023-7
- ccdc28b (coiled-coil domain containing 28B): (malformed) WT + MO3-ccdc28b ZDB-PUB-121005-23
- runx1 (RUNX family transcription factor 1): (shape) WT + MO4-runx1 ZDB-PUB-061020-9
- cep120 (centrosomal protein 120): (morphology) WT + MO1-cep120 ZDB-PUB-141102-1
- polr3k (polymerase (RNA) III (DNA directed) polypeptide K): (morphology) WT + MO1-polr3k ZDB-PUB-071210-2
- unm_t30603: (decreased size) unm_t30603<t30603> (TU) ZDB-PUB-060606-1
- kras (KRas proto-oncogene, GTPase): (hypoplastic) WT + MO3-kras ZDB-PUB-120207-4
- unm_t31253: (shape) unm_t31253<t31253> (TU) ZDB-PUB-060606-1
- furina (furin, paired basic amino acid cleaving enzyme a): (has extra parts of type cranial cartilage) furina<tg419/tg419> ZDB-PUB-970210-30; (has extra parts of type cranial cartilage) furina<td204e/td204e> ZDB-PUB-970210-30
- unm_t30540: (size) unm_t30540<t30540> (TU) ZDB-PUB-060606-1
- zic1 (zic family member 1 (odd-paired homolog, Drosophila)): (bone mineralization decreased occurrence) zf132Tg + CRISPR10-zic1 + CRISPR2-zic1 + CRISPR9-zic1 ZDB-PUB-230705-35
- fam20b (FAM20B glycosaminoglycan xylosylkinase): (decreased size) fam20b<b1127/b1127> (AB) ZDB-PUB-110914-16; (perichondral bone hyperplastic) fam20b<b1125/b1125> (AB) ZDB-PUB-110914-16; (extracellular matrix decreased volume) fam20b<b1125/b1125> (AB) ZDB-PUB-110914-16; 2 more
- metap1 (methionyl aminopeptidase 1): (morphology) metap1<vu3/vu3> ZDB-PUB-220519-12

Phenotype: cranium
Skeletal system that is part of the head, including the splanchnocranium, chondrocranium, and dermatocranium.
Identifier: ZFA:0000737
Synonyms: cranial skeleton
Parent terms: is a skeletal system; part of head
Child terms with annotated genes: otic region (25); sphenoid region (30); olfactory region (172); dermatocranium (104); splanchnocranium (816); orbital region (38); occipital region (23); chondrocranium (184); cranial cartilage (555); neurocranium (204); palate (47)
